# regulation of chemokine production

Organism: Canis lupus familiaris
Source: Gene Ontology annotations
Aspect: biological process
Evidence codes: IEA electronic annotation

Any process that modulates the frequency, rate, or extent of chemokine production.

Genes annotated directly (2):
- ACKR1 (atypical chemokine receptor 1): involved in, IEA
- SNAI2 (snail family transcriptional repressor 2): involved in, IEA

Further genes annotated to more specific terms (44):
- AIRE (autoimmune regulator)
- TGFB1 (transforming growth factor beta 1)
- TICAM2 (toll like receptor adaptor molecule 2)
- C1QTNF3 (C1q and TNF related 3)
- A0A8I3MKX3
- SELENOK (selenoprotein K)
- DEFB124 (defensin beta 124)
- MIF (macrophage migration inhibitory factor)
- OAS1 (2'-5'-oligoadenylate synthetase 1)
- TRPV4 (transient receptor potential cation channel subfamily V member 4)
- MEFV (MEFV innate immunity regulator, pyrin)
- TSLP (thymic stromal lymphopoietin)
- TLR4 (toll like receptor 4)
- SYK (spleen associated tyrosine kinase)
- DHX35 (DEAH-box helicase 35)
- FFAR2 (free fatty acid receptor 2)
- TLR2 (toll like receptor 2)
- CARD9 (caspase recruitment domain family member 9)
- TWIST1 (twist family bHLH transcription factor 1)
- SOCS5 (suppressor of cytokine signaling 5)
- MAVS (mitochondrial antiviral signaling protein)
- TNF (tumor necrosis factor)
- IL33 (interleukin 33)
- WNT5A (Wnt family member 5A)
- PYCARD (PYD and CARD domain containing)
- IL6 (interleukin 6)
- F2RL1 (F2R like trypsin receptor 1)
- IL6R (interleukin 6 receptor)
- NR1H4 (nuclear receptor subfamily 1 group H member 4)
- CHIA (chitinase acidic)
- IL4R (interleukin 4 receptor)
- TIRAP (TIR domain containing adaptor protein)
- CSF1R (colony stimulating factor 1 receptor)
- AIF1 (allograft inflammatory factor 1)
- IL1B (interleukin 1 beta)
- TLR3 (toll like receptor 3)
- HAVCR2 (hepatitis A virus cellular receptor 2)
- CD84 (CD84 molecule)
- TLR9 (toll like receptor 9)
- C5 (complement C5)
- OAS3 (2'-5'-oligoadenylate synthetase 3)
- EGR1 (early growth response 1)
- HMGB1 (high mobility group box 1)
- IFNG (interferon gamma)

Identifier: GO:0032642
Parent terms: is a regulation of cytokine production
Regulates: regulates chemokine production
Child terms with annotated genes: negative regulation of chemokine production (7); positive regulation of chemokine production (40); regulation of chemokine (C-X-C motif) ligand 9 production (1); regulation of monocyte chemotactic protein-1 production (11); regulation of macrophage inflammatory protein 1 alpha production (2); regulation of chemokine (C-C motif) ligand 5 production (5); regulation of IP-10 production (4); regulation of chemokine (C-X-C motif) ligand 1 production (1); regulation of chemokine (C-X-C motif) ligand 2 production (9)
